PMC6330361-mmc3.xlsx-Th17 Vs Th0 Up At 24h-Proteins Detected As Differentially Expressed Between Th17 And Th0 And Up-Regulated In Th17 When Compared To Th0 At 24
Homo sapiens, Enrichr library Rummagene signatures

Study: PMC6330361
Set type: gene sets mined from supplementary tables of open-access papers
Resource: https://rummagene.com/

Labelled up (79):
- ACAT2 (acetyl-CoA acetyltransferase 2)
- ACSL1 (acyl-CoA synthetase long chain family member 1)
- ACSL3 (acyl-CoA synthetase long chain family member 3)
- ACSL4 (acyl-CoA synthetase long chain family member 4)
- AHR (aryl hydrocarbon receptor)
- ALCAM (activated leukocyte cell adhesion molecule)
- ATP1B1 (ATPase Na+/K+ transporting subunit beta 1)
- BASP1 (brain abundant membrane attached signal protein 1)
- BHLHA15 (basic helix-loop-helix family member a15)
- CCL20 (C-C motif chemokine ligand 20)
- CCR4 (C-C motif chemokine receptor 4)
- CD109 (CD109 molecule)
- CD274 (CD274 molecule)
- CDK6 (cyclin dependent kinase 6)
- CENPE (centromere protein E)
- CLPTM1 (CLPTM1 regulator of GABA type A receptor forward trafficking)
- CTLA4 (cytotoxic T-lymphocyte associated protein 4)
- CYP51A1 (cytochrome P450 family 51 subfamily A member 1)
- DHCR24 (24-dehydrocholesterol reductase)
- DHCR7 (7-dehydrocholesterol reductase)
- DUSP4 (dual specificity phosphatase 4)
- EHD4 (EH domain containing 4)
- FADS2 (fatty acid desaturase 2)
- FAS (Fas cell surface death receptor)
- FASN (fatty acid synthase)
- FDFT1 (farnesyl-diphosphate farnesyltransferase 1)
- FOSL2 (FOS like 2, AP-1 transcription factor subunit)
- GALNT2 (polypeptide N-acetylgalactosaminyltransferase 2)
- GLS (glutaminase)
- GPR171 (G protein-coupled receptor 171)
- GZMB (granzyme B)
- GZMH (granzyme H)
- HERPUD1 (homocysteine inducible ER protein with ubiquitin like domain 1)
- HMGCS1 (3-hydroxy-3-methylglutaryl-CoA synthase 1)
- HSD17B7 (hydroxysteroid 17-beta dehydrogenase 7)
- HUWE1 (HECT, UBA and WWE domain containing E3 ubiquitin protein ligase 1)
- ICAM1 (intercellular adhesion molecule 1)
- ICOS (inducible T cell costimulator)
- IL2 (interleukin 2)
- IL4I1 (interleukin 4 induced 1)
- IVNS1ABP (influenza virus NS1A binding protein)
- JUNB (JunB proto-oncogene, AP-1 transcription factor subunit)
- KDM6B (lysine demethylase 6B)
- KDSR (3-ketodihydrosphingosine reductase)
- LDLR (low density lipoprotein receptor)
- LIF (LIF interleukin 6 family cytokine)
- LMNA (lamin A/C)
- LTA (lymphotoxin alpha)
- MSMO1 (methylsterol monooxygenase 1)
- MYOF (myoferlin)
- NAMPT (nicotinamide phosphoribosyltransferase)
- NDFIP2 (Nedd4 family interacting protein 2)
- NSDHL (NAD(P) dependent 3-beta-hydroxysteroid dehydrogenase NSDHL)
- PDCD1 (programmed cell death 1)
- PFKFB3 (6-phosphofructo-2-kinase/fructose-2,6-biphosphatase 3)
- PREX1 (phosphatidylinositol-3,4,5-trisphosphate dependent Rac exchange factor 1)
- RBPJ (recombination signal binding protein for immunoglobulin kappa J region)
- RDH10 (retinol dehydrogenase 10)
- RDX (radixin)
- RUNX1 (RUNX family transcription factor 1)
- SCD (stearoyl-CoA desaturase)
- SEMA7A (semaphorin 7A (JohnMiltonHagen blood group))
- SGPL1 (sphingosine-1-phosphate lyase 1)
- SH2D2A (SH2 domain containing 2A)
- SIRT1 (sirtuin 1)
- SLAMF1 (signaling lymphocytic activation molecule family member 1)
- SLC27A2 (solute carrier family 27 member 2)
- SLC5A6 (solute carrier family 5 member 6)
- SLC7A5 (solute carrier family 7 member 5)
- SQLE (squalene epoxidase)
- STING1 (stimulator of interferon response cGAMP interactor 1)
- SYP (synaptophysin)
- TGFB1 (transforming growth factor beta 1)
- TMEM97 (transmembrane protein 97)
- TNF (tumor necrosis factor)
- TNIP1 (TNFAIP3 interacting protein 1)
- TYMP (thymidine phosphorylase)
- UHRF1 (ubiquitin like with PHD and ring finger domains 1)
- VDR (vitamin D receptor)
